# mmu-miR-6906-5p

Organism: Mus musculus
Source: DIANA-TarBase v9

Targets supported by HITS-CLIP (4):
Plagl2, Ndufs6, Khnyn, Myc
